GO term: perisynaptic extracellular matrix
Species: Mus musculus
Database: Gene Ontology annotations
Description: The portion of the extracellular matrix that lies within the perisynaptic space.
Identifier: GO:0098966
Synonyms: extrasynaptic extracellular matrix; perisynaptic ECM
Parent terms: is a synapse-associated extracellular matrix
Child terms with annotated genes: perineuronal net (10)
Aspect: cellular component
Evidence codes: EXP inferred from experiment; IBA biological aspect of ancestor; IDA direct assay; IEA electronic annotation; ISO sequence orthology

Genes annotated directly (6):
- Bcan (brevican): is active in, ISO
- Tnc (tenascin C): is active in, EXP (part of brain) PMID:16452087; IDA (part of brain) PMID:16452087; IBA | located in, IEA
- Slit2 (slit guidance ligand 2): is active in, ISO
- Tnr (tenascin R): is active in, ISO | located in, IEA
- Ncan (neurocan): is active in, IDA (part of GABA-ergic synapse; part of cerebral cortex) PMID:29670169; IDA (part of GABA-ergic synapse; part of neocortex) PMID:29670169; IDA (part of glutamatergic synapse; part of cerebral cortex) PMID:30356641 | located in, IEA
- Acan (aggrecan): is active in, IDA (part of glutamatergic synapse; part of hippocampal formation) PMID:27615741; IDA (part of GABA-ergic synapse; part of hippocampal formation) PMID:27615741 | located in, IEA

Further genes annotated to more specific terms (6):
- Ptprz1 (protein tyrosine phosphatase receptor type Z, polypeptide 1)
- Hapln2 (hyaluronan and proteoglycan link protein 2)
- Hapln3 (hyaluronan and proteoglycan link protein 3)
- Hapln4 (hyaluronan and proteoglycan link protein 4)
- Vcan (versican)
- Hapln1 (hyaluronan and proteoglycan link protein 1)
